Organism: Drosophila melanogaster
Source: Alliance of Genome Resources disease annotations
Evidence codes: IEA electronic annotation

Associated genes (1):
- Mhc (Myosin heavy chain): implicated via orthology, IEA based on MYH8 (Hsa)

Disease: distal arthrogryposis type 7
A distal arthrogryposis characterized by inability to open the mouth fully and pseudocamptodactyly that has material basis in heterozygous mutation in the MYH8 gene on chromosome 17p13.1.
Identifier: DOID:0111603
Synonyms: DA7; Dutch-Kentucky syndrome; Hecht-Beals syndrome; Hecht Syndrome; inability to completely open mouth and short finger-flexor tendons; trismus-pseudocamptodactyly
Parent terms: is a distal arthrogryposis; is a autosomal dominant disease; is a syndrome; is a Trismus; is a Multiple Abnormalities
